# gastrointestinal

Organism: Homo sapiens
Source: Harmonizome dataset GeneRIF Biological Term Annotations
Set type: biological term
Association: gene-biological term associations from literature-supported statements describing functions of genes
Measurement: association by literature curation

Genes (414):
ANGPT4, ST3GAL3, CREB1, IGH, GSTM1, TNFAIP3, CDKN2A, FOXP3, PPP1R1B, PPARG, KCTD10, EZR, GHRL, GPX4, TEK, L1CAM, PDCD5, ADRB2, DKK4, SMARCB1, BCL2, MIR320A, PSMD9, NTSR1, TLR2,
GLP2R, MMP7, RAB32, CRHR1, IL22, FHL2, IHH, ETV1, PIK3CA, NRP2, SMAD4, BNIP3, GRPR, EFNA2, KRAS, CD9, MUC1, SERPINB5, S100A8, FMR1, PON2, ALPP, VIP, CDC37, CDH3,
GSK3B, MICA, CDO1, CNR1, GAL, UGT1A8, TLR4, CASP8, SCN5A, GPX2, FAAH, RBPMS2, APC, WWOX, COL4A5, DKK2, UCN3, MBL2, COL4A6, LMO2, MEPE, SLC46A1, NEDD9, LYVE1, PAK1,
PRKD2, LTBP4, TRIB3, GPNMB, CDH2, ALK, ERBB2, PTEN, CCL28, PDGFRA, TGM2, PLCE1, EML4, CLDN18, NQO1, GATA4, GATA1, CLCA1, APLP1, CA13, SDHD, CDX2, LTBP1, IL6, VEGFA,
SOX2, VIPR1, PROM1, SNCG, FMO3, PPP1R14D, MAPKAPK2, TFF1, GCSAM, SRPX2, SDHA, NPSR1, MAP3K11, FLT3LG, FLT4, PEBP1, UMPS, MKI67, MDM2, SLC14A2, NFIB, CHI3L1, SMTN, BCL2L15, CIITA,
SLC19A2, LSINCT5, MAP2K1, AKT1, SAA1, HLA-G, MAGEC2, TRIM40, NR1H4, SLC39A4, UCP3, TFAP2A, MIR210, SEMG1, EPCAM, HSF1, FSCN1, KLRK1, ABCG2, IGF1, TRPA1, CXCR4, CRH, ADIPOR1, SLC9A8,
TNFRSF13B, ANO1, XAF1, MTR, ATP2A3, GKN2, DPP4, MIR499A, LGR5, TNF, WNT2, PDPN, GSDMB, CCND1, PTGS2, SCNN1D, MIR133B, GSDMC, DKK1, ITGA1, PRDM5, GHSR, IGF2BP3, PGR, CAMP,
MAP1LC3A, WT1, XRCC1, TMEM100, ESR2, SPP1, PRUNE2, TFF3, CYP2C9, PARP1, GNAS, TLX2, CHEK1, TNFRSF17, TIE1, MIR23A, TTR, RPL13, DRD1, MME, MMP19, EEF2, PYY, ATG5, ELAVL1,
AGR2, SDHB, NCR3, AKR1C3, NEDD8, GPBAR1, PKP3, STAM2, MT2A, TP53, TERT, LEP, STK11, CDKN1A, AOC1, IGF1R, ESR1, MIR149, IL2RA, MET, ZSCAN18, FHIT, EPO, BAG1, IL1B,
DKK3, CFTR, FHL1, CDH1, MUC2, ITLN1, DPYD, TRPV4, CDH17, CCN5, ING4, PROK2, MIR494, PRKCQ, TRG, VCAN, CLCA4, AHR, MIR137, XRCC3, OPRM1, CRP, TWIST1, VIM, CD34,
PROK1, ABCC1, ACTA1, MUC13, NOD2, SPINT1, HMGB1, ADGRE5, ANGPT2, CD74, MIR122, HSP90AB1, LMNA, MLN, SHC1, CEACAM5, CASR, DPYS, REG4, GATA6, MSH2, MLH1, BMI1, MOGAT3, GSDMA,
S100A9, CTSW, COMT, SDHC, CARD11, SLC22A5, BRAF, SATB1, CD14, GSDMD, MTAP, SNAI1, TGFB1, IKBKG, UGT1A9, MCL1, BIRC5, MYCN, PDCD4, ASCL1, VKORC1, FEN1, SOCS1, IL18, UPB1,
F2RL1, ENG, MTOR, NES, GPC3, NPC1L1, ADIPOR2, ST14, CCKBR, CASP5, TNFRSF1A, CYP3A4, ST3GAL4, SCG5, OBSCN, ABCB1, G6PC3, HSP90AA1, ANGPT1, UGT1A7, BUB1B, MBD4, CTNNB1, MDK, CASP4,
KCTD12, ERO1A, NPAT, SNAI2, STATH, TARDBP, GLI1, CCR9, CA2, TP63, ITGAE, BRCA2, B3GNT2, VEGFC, B2M, SPINK1, PTK2, CCK, IL2, FXYD5, MTHFR, ETS1, CD24, GJB2, CDH4,
CXCL8, RAF1, SLC19A1, DDX39A, SLC22A4, KIT, CPA1, ITGA6, CLEC11A, MICB, KRT20, HSD11B1, CD44, FADD, TRPV1, KITLG, CASP7, AURKA, PDGFA, HLA-B, PLA2G2A, COL18A1, CDKN1B, SLC16A1, NKX2-2,
SLC39A14, LTF, IFNAR1, CENPF, TNIP2, CCNH, STAT3, RB1, CCND3, IMPDH1, CALCA, JAK2, NF2, CCL17, TNIP1, TOP2A, MIR222, CCN2, GSTT1, NAT2, TRPC1, TCF7, SHH, LCT, PIGR,
GCG, MAPK14, SERPINA1, ZNF331, HNF1A, BCL2L11, ST3GAL6, CBS, ERBB4, MIR221, TLR5, SMAD7, EGFR, HMOX1
